hsa-miR-206
Homo sapiens, DIANA-TarBase v9

Targets supported by HITS-CLIP (676):
TXNL4B, ADAM10, MRAS, CPEB3, NDUFS1, ATP5F1A, MAP2K4, PCBP1, BNIP3L, OBSCN, SPARC, AMOTL2, SMG7, MIX23, UBA1, GPRASP1, LRRC4, STK24, ARFGEF1, UBA6, MMP24, COG3, NF1, TAGAP, GLCCI1,
DNAH10, SBF2, SLC38A2, RFX7, BSN, ARHGAP1, LRP8, ID3, YWHAB, PTPRD, TJP1, MARCHF8, ZNRF1, AFF4, TTC3, SLC71A1, EPHB1, SLC16A1, GLI3, CELF2, H6PD, MTCL2, ZMYND11, YLPM1, EIF2S3,
GRIA3, CLASP1, PDE9A, UBE2QL1, ZFR, NIBAN1, HNRNPUL2-BSCL2, CPSF6, BZW1, COL8A1, MCCC1, TCEAL4, PIK3R1, CALU, NFATC3, CHD9, ORC5, CEP112, KCNK2, CRYM, KIFAP3, PWWP2A, PEAK1, TBC1D14, CEP170,
PANK3, TSHZ1, LETM1, ABI2, PPP1R12B, TOP2B, PSAP, UBR3, SMAD2, ZXDC, PCDH18, CANX, NFIA, H4C5, ACTR10, TP53INP1, CADM2, UBL3, KIT, SARS1, KPNA6, BIRC6, TANC2, ABCC9, ZNF207,
USP34, RALGAPA1, KCNJ2, DNMT3B, NPEPPS, FGD6, TRIM37, ZBTB18, DCTN4, CAND2, ALDH2, SSBP2, PEDS1-UBE2V1, PPP1R10, CISD1, CIAO1, EPAS1, BTBD10, SLC30A9, MICOS10-NBL1, HNRNPDL, STARD7, TGFBR1, ZMYM4, CAMK1D,
NOTCH1, RBM12, SS18, DDX21, DCAF11, DR1, HNRNPUL2, ENSG00000285708, PELP1, NELL2, ZMIZ1, MYO18B, SEC23IP, SEC24B, GLUL, MSI2, BTBD7, SF3A3, ZNF362, ACLY, FZD7, POU3F2, ACTR3, RBM10, NCAM1,
SRSF2, ATP5PF, YBX3, SEMA3C, PDCD10, NRIP1, ENSG00000285827, RHOBTB3, H2AC6, KLHL32, SLC19A2, PITHD1, DNAJC21, PPP4R3A, PGM5, RAB3GAP1, RHOT1, NCOR1, FNDC3B, PTPRZ1, MBIP, BCL9L, ZEB2, NEDD4L, RIMKLB,
PSD3, SNTB2, PPIP5K2, ADCY5, DOCK4, FLNC, CNR1, ZNF532, DLD, OCIAD1, FBXO28, NNT, WASF1, CGA, CLIC4, EP300, ATN1, MPRIP, PRRC2B, DYNC1H1, TCF4, TLE4, RPL17-C18orf32, HECTD4, PTP4A2,
SHROOM4, FLT4, SLC25A3, LATS2, TTC17, DUSP10, ARHGAP21, ADSS2, MRPS10, MRI1, FOXJ3, RNF157, PKP2, ENSG00000283321, SETD5, PABPC3, SAMTOR, USP15, RICTOR, RRAGB, ST6GAL2, ZKSCAN7, PPP1R3C, SEC24A, WEE1,
OLFM1, ACTN2, CAVIN2, MAGI1, FHIP2A, BAZ1B, CDC42, RNGTT, RTL8C, TNRC6C, MYOF, SUN2, ZFHX4, PAFAH1B1, ABR, PIK3CA, SP1, NBEA, PPM1L, SNX2, MAP4K5, TUBB2A, RAPGEF6, MTA2, CPED1,
PSMA3, ZNF516, WIPI2, KCNQ3, CENPB, BHLHE22, ASH1L, XPR1, BTAF1, CARM1, ZKSCAN1, UBE2G1, DDX5, ELMO1, PITPNC1, HERC1, CEP350, GPR19, COPB2, XPO1, PEDS1, SLC44A2, USP9X, BRD1, TTN,
C5orf24, PLXNA2, ARRDC3, KALRN, VPS13A, TAOK1, RELN, MAGI2, ATRX, E2F3, KGD4, ENSG00000283761, UTP25, TENM3, TSHZ2, PODXL, DHX36, FOXK2, CD47, PCBP2, SPTBN1, CPEB2, SPPL2A, GARNL3, PANK2,
ZNF236, PHLDA1, ARF1, RUNX1T1, ENOPH1, EIF4G3, EPHA4, SRPRA, SLC24A2, FAM131A, ACVR2A, B3GALT2, MAST2, OSBPL8, G3BP2, CASK, ITM2B, LNPEP, LRPPRC, SPARCL1, CACNA2D1, ARRDC4, ZMYM2, TNPO3, PSMD2,
ARHGEF12, CDC42BPB, RARS1, ZNF407, MT-ND4, MAP2, INSM1, ST6GAL1, ACAP2, DCAF12, ZNF121, APLP2, GOLM2, YTHDF3, SHOC2, BRWD1, PIP5K1B, CPE, CFAP36, PCDHGB6, ENSG00000257767, UBQLN2, IGSF9B, PTPN3, VWF,
XKR4, AFG2A, BLTP1, TP53INP2, HEATR5A, RPS6, SCAPER, ENSG00000288698, ZNF292, CRADD, HIF1AN, SETBP1, DNAAF5, SERINC1, PTPA, RAI1, NOVA2, KRAS, SRD5A1, OSBPL10, MAPK6, GARRE1, RAC1, ALMS1, NCKAP1,
DNM1L, ATF7IP, FLAD1, BCL11A, DST, TNRC6B, SOX11, BGN, BABAM2, GABARAPL1, TRAPPC14, PRKCE, ZNF24, PHACTR4, SLC16A7, H2BC4, GLCE, CDK19, ITSN1, NOL4L, SDHB, METTL17, TXN, DAG1, STMN2,
PTBP2, DICER1, GZF1, MYO9A, DDIT4, ZFYVE26, CFAP20, KIF5B, MTCL1, PHIP, PIAS2, MARCHF6, ENSG00000262526, G2E3, RCAN2, TSPAN9, BRD10, NAV1, ADARB1, TBL1XR1, ATF2, EMSY, FMNL2, DISP2, PCLO,
ABHD3, TAX1BP1, CBX1, ST18, ST8SIA2, DPYSL5, ATP8A2, NSD3, TMEM178A, FCHO2, NTRK2, ENSG00000291303, SLF1, PANX1, C2CD5, LRRC8D, ASRGL1, UGP2, RBM33, SYT13, EDEM3, ZBTB21, PCDHB11, PAK5, SAMD4A,
DNAJA1, HLTF, GHITM, ENSG00000256349, SYT1, AKAP11, MKLN1, DCX, BAZ2B, DHTKD1, H1-10, TUBB4B, CD36, ZDHHC9, RBM24, PKP4, PALLD, PDLIM5, ATP5PO, KDM2A, ACO1, PLEKHA1, HCFC1, MAPK8, KIZ,
MDH1, BRAF, CSNK1A1, ZNF280C, CNTFR, CCT4, HNRNPA3, ZFHX2, HP1BP3, GCOM1, ZNF148, GPM6A, PCDHGA2, KDM3B, UNC5B, SEC16A, ATP11A, NUFIP2, BAG3, BSDC1, TET3, ZNRF3, EPHA7, USP13, SLA,
GNAQ, NONO, TENT2, LATS1, KMT2C, KCNA3, EIF1B, DGUOK, PLEKHA5, FAT3, NNAT, MYZAP, GOLPH3, SENP5, FNBP4, UBASH3B, PTCHD1, MYT1L, NFYA, NAB1, HELZ, JUND, CAPNS1, GARS1, REV3L,
NRP1, MARCHF3, FOXO1, GDI1, EIF1AX, RTCB, API5, PRR7, SGCB, PCDH1, UNC5D, AKT3, CPT1B, RAB7A, SMAD3, ERMP1, ASXL3, ATP2B2, USF2, NADK2, MDGA2, SCRN1, HIPK3, PDE10A, NECAB1,
ID4, RBMS1, KCMF1, CASD1, PDHX, MBD2, PHC2, MARCKS, UBAP2L, RAB2A, COG5, LCLAT1, ENO2, PBX1, LRP1, XIRP2, TUG1, PIGT, HEPH, FUBP1, MXRA5, PREP, FBN1, HUWE1, HNRNPL,
TNS1, MBNL2, KCNA6, BACH2, ZNF462, NLGN3, GABBR1, PCF11, TNS3, INO80D, NAA15, CSTF1, PLK2, TMEM47, PEG10, MBD6, EPC2, KMT2A, ENSG00000289694, DMD, CITED2, GNB1, STRBP, ENSG00000249209, WNK1,
MAP1A, ZNF383, ANKRD17, DOCK9, USP22, ERBB3, DDX6, ARHGAP20, HIPK1, FNIP1, ARID2, SRSF1, NFIX, CPT2, RLF, BBS1, SYNCRIP, SCAMP1, CDYL2, TSC22D2, RYBP, TRMT1L, ZNF518B, TSG101, TRA2B,
EPM2AIP1, GABARAP, WDR11, CSDE1, SERF2, COMMD3-BMI1, PHLDB2, H3-5, PLXDC2, TSPYL4, ARHGAP11A-SCG5, GPR12, H1-4, DDX3X, DLG5, SCD5, KIF21A, EIF6, CKAP2, HNRNPK, CSRNP3, SCG5, NBL1, MAGED4, KIAA1549L,
TNPO1, SPAG9, PCDH9, VCPIP1, VLDLR, YTHDC1, DYRK1A, SLC35F1, CACNA1C, FSCN1, DDX50, WDR1, NFAT5, ZFP36L2, MAP1B, ENSG00000266086, ENSG00000198211, HERC2, MEGF9, KIDINS220, TMT1A, ANK3, SCFD1, CHL1, SYNE2,
HES6

Targets supported by HITS-CLIP, Luciferase Reporter Assay, Western Blot, qPCR (1):
- CCND2 (cyclin D2)

Targets supported by HITS-CLIP, Microarrays, RNA-Seq (2):
CRTAP, MMD

Targets supported by HITS-CLIP, PAR-CLIP (5):
- C18orf32 (chromosome 18 open reading frame 32)
- MXD4 (MAX dimerization protein 4)
- RIC1 (RIC1 partner of RAB6A GEF complex)
- SPHKAP (SPHK1 interactor, AKAP domain containing)
- VMP1 (vacuole membrane protein 1)

Targets supported by HITS-CLIP, PAR-CLIP, RNA-Seq (1):
- TNKS2 (tankyrase 2)

Targets supported by HITS-CLIP, RNA-Seq (68):
ABHD2, ACTB, ADAR, AFDN, ANP32B, ANP32E, ARF3, ATP1A1, ATP6V1A, BCL9, CALM2, CAP1, CBX6, CDKL5, CERS2, CLCN3, CLTC, CNN3, CNOT6, CXADR, CYBRD1, EFNB2, EPHB2, FNBP1L, FNDC3A,
FNIP2, FOXP1, GNA12, GNPTAB, HACD3, HGSNAT, HMBOX1, HSPD1, IFIT2, IFT52, KIF2A, KLF4, KLHL42, LIFR, LIN7C, LPP, LRRC8B, MGAT5, MYOCD, NETO2, OXCT1, PDCD4, PHAX, PTBP1, PTPN1,
PTPRG, PTPRJ, PTPRK, QSOX1, RAPGEF2, SDCBP, SLC9A1, SOX9, SPRED1, SRPK2, THBS1, TIMP3, WBP2, XPNPEP3, XPOT, ZBED3, ZNF264, ZNF326

Targets supported by HITS-CLIP, RNA-Seq, Western Blot (3):
LASP1, GJA1, FN1

Targets supported by Luciferase Reporter Assay (6):
- TKT (transketolase)
- VAMP2 (vesicle associated membrane protein 2)
- FOXO3 (forkhead box O3)
- TAC1 (tachykinin precursor 1)
- UTRN (utrophin)
- PAX3 (paired box 3)

Targets supported by Luciferase Reporter Assay, RNA-Seq (5):
- FSTL1 (follistatin like 1)
- G6PD (glucose-6-phosphate dehydrogenase)
- GPD2 (glycerol-3-phosphate dehydrogenase 2)
- MET (MET proto-oncogene, receptor tyrosine kinase)
- PGD (phosphogluconate dehydrogenase)

Targets supported by Luciferase Reporter Assay, Western Blot, qPCR (1):
ESR1

Targets supported by Microarrays, RNA-Seq (3):
UNC119B, ARHGEF18, PLEKHB2

Targets supported by PAR-CLIP (35):
TXNRD1, TUBB, TNFRSF10B, NDUFA9, RBM12B, DDX19B, MT-ND2, ATP6V0E1, ANKHD1-EIF4EBP3, JAGN1, TMED7, ORMDL1, SMCO4, FKBP4, MT-CO1, SRM, LCOR, AHCYL2, ZNF549, MT-CO3, LRRN1, NINJ1, MT-ND1, MCTP2, PLPP3,
PRPF8, TMBIM6, RHEB, SUMO2, TRIAP1, NDUFB4, DXO, FAM162A, TPD52L1, ETF1

Targets supported by PAR-CLIP, RNA-Seq (5):
- CLDN12 (claudin 12)
- H3-3B (H3.3 histone B)
- JUN (Jun proto-oncogene, AP-1 transcription factor subunit)
- PPIA (peptidylprolyl isomerase A)
- SERP1 (stress associated endoplasmic reticulum protein 1)

Targets supported by RNA-Seq (384):
SLC6A9, LDLRAD3, ATP11C, SSR1, CSRP1, SERINC5, DHX15, SLC25A1, ZP3, CBL, GMFB, EPPK1, MTX1, PDLIM7, TIMP2, SESN2, ADAM12, POC1B-GALNT4, TNFSF15, CA12, ATF3, PTPRS, MAFA, NELFCD, CLOCK,
IGFBP5, POGLUT2, UBE2J1, CPA4, NDRG3, SPRING1, PEMT, PLEKHA3, MGLL, CSRNP1, AXL, SERPINB9, CSF1, HERC5, FOSB, ENTPD7, ABCC4, EML4, TMSB4X, LRRC8A, LAMA1, ARPP19, EAF1, SLC22A4, WASF2,
FOXQ1, TAS2R10, CYP1B1, PTTG1IP, ZMAT3, MAN2A1, ARHGAP29, PIEZO2, LTBP2, ADPGK, RIMOC1, MSRB3, ASF1B, NRCAM, STXBP4, RAB22A, CTTNBP2NL, TRIM2, ADAM19, NFATC4, OTUD1, SACK1B, NIPAL2, PKD2, HACD2,
CLDND1, FAIM, AP3S1, ROR1, POM121, PSKH1, ADGRB2, HMGN1, AMIGO3, CDK4, CDC42SE1, PIR, LOXL2, SLFN5, SUSD1, RFWD3, TGFB1I1, IFITM2, SIPA1L3, MTPN, RHBDD2, ERLIN1, SLC35B4, PAQR5, ZNF805,
TRANK1, PREX1, POLR3G, POLR2K, EGFR, CREBL2, AP1S1, TBC1D5, TFPI, PPP2R1B, IMPDH1, LDAH, TFEB, NCKAP5, LOX, CPNE2, CAV2, RHOBTB1, EFR3A, DENND11, CRK, CORO1C, GALNT10, TDP1, FAM107B,
SLC30A7, EFNA5, TLR4, FBXO7, WBP1L, GLIS1, PPM1F, GLI2, NCR3LG1, TNC, RIGI, WDFY1, SEMA4B, SLC39A14, PXDN, PPP1R11, PLEKHG2, TRIM29, AQP1, CSNK2A2, PIP4K2C, LMBR1, NFATC2, TTPAL, TBCE,
KCTD16, PLSCR3, PLBD2, TDG, TAGLN, PIAS3, FRAS1, NUP50, DUSP5, CDON, SLC41A2, KLF13, HMOX1, BDNF, PPIB, DNAJC3, JTB, MBOAT2, GIT1, CACNG4, ANXA2, TAGLN2, SPOCD1, VASP, KCNH1,
ZYX, SPHK1, IGF1, BCKDHB, NACC1, ANPEP, PITPNM3, PSAT1, CAD, RBBP9, LYPD1, ZNF709, GREM1, OAT, PYGO2, SRXN1, MEA1, RNF138, BMAL2, GLS, PICALM, RBBP8, MOCOS, POGK, THBS3,
TPM1, NEGR1, GAS2L1, TPM4, ZDHHC18, IFIT1, HOOK1, SLC9A8, MEX3C, DNAL1, SFXN1, SLC35A5, PLXNB1, TPM3, ALG2, GLIPR2, PLAGL2, PSMG1, PTGS2, PRSS21, SDC4, EBPL, ASH2L, AGMAT, LRP5,
SMARCB1, TNIK, SERPINB5, LGR5, SRSF9, JARID2, PLGLB1, ARF4, SLC44A1, TMEM183A, ZBTB4, RCAN3, MAP3K1, KIFC2, SOCS1, SLC39A10, GOLGA7, IL1RAP, ASNS, MPZL1, ITGA6, SIKE1, ARAP2, AK4, DOLPP1,
AMY2B, SEC23B, SDC1, FBXW10B, MTHFD2, FZD6, OLFML2A, HELZ2, KDELR2, NT5E, FZD2, CDK14, MPDU1, KSR1, SH3GL1, SAP130, TWSG1, CHST11, CCSAP, ARMC10, KIRREL1, YWHAZ, DAP, CRIM1, CHSY1,
PLCXD2, SUZ12, CCNC, MAP4K2, XPO6, NET1, GPR176, TRIB3, PLEKHG5, BRWD3, TMX1, SNAI2, GAN, TNXB, DTD2, CYP2U1, IL11, IMPACT, PDK3, SH3BGRL3, AP1G1, SMIM14, TNS2, FIZ1, FAM91A1,
BOLA2, SLC25A29, SLCO4A1, RHPN2, IGFBP4, IFIT3, F3, ZFAND2A, DDX60, SEC61A1, TSPAN4, CDC50A, PSD4, IFI44L, NTN4, WIZ, ANKIB1, GNPNAT1, BSCL2, HYCC1, PRCP, OASL, GXYLT1, RFLNB, GATAD2A,
PIGM, AP1S3, UHMK1, RCC2, CBX5, PPM1H, CLCN5, ARCN1, OSMR, ATP2B4, KCNG1, PABPC4L, RAB2B, RALGPS2, CDCP1, YWHAQ, SPEG, BRI3BP, SOWAHC, MINDY2, TGFBR3, NOTCH3, NXT2, SLC2A3, SLC5A3,
E2F5, BNC2, RIPK4, JAG1, HSP90B1, ATP10D, UST, GLP2R, PTAR1, ARFIP1, SLC39A9, TLCD3A, ITGB3, TWF1, SLC25A22, EEIG1, STX6, ZNF365, SLC35D1, PARVA, TRAPPC3, RNF38, PTPN9, SH3PXD2B, GBX2,
SORL1, ETS1, PGM2, PNP, BLCAP, CCSER2, NOTCH2, DPYSL2, HDAC4

Targets supported by RNA-Seq, Western Blot (1):
PTMA

Targets supported by Western Blot (3):
- BRCA1 (BRCA1 DNA repair associated)
- CHEK1 (checkpoint kinase 1)
- MCM7 (minichromosome maintenance complex component 7)
